Organism: Candida albicans SC5314
Source: Gene Ontology annotations
Aspect: biological process
Evidence codes: IEA electronic annotation

Genes annotated directly (1):
- CAALFM_C604110WA (aspartate/glutamate transporter): acts upstream of or within, IEA

GO term: L-histidine transmembrane import into vacuole
The directed movement of L-histidine into the vacuole across the vacuolar membrane.
Identifier: GO:0090513
Parent terms: is a basic amino acid transmembrane import into vacuole; is a L-histidine transmembrane transport; is a L-histidine transport
